Structure: limb joint
Species: Mus musculus
Database: Alliance of Genome Resources curated wild-type expression
Identifier: EMAPA:36501
Parent terms: is a skeletal joint; part of limb
Child terms with annotated genes: forelimb joint (58); hindlimb joint (95); autopod joint (57)
Aspect: anatomical structure

Genes expressed here (7):
- Adam19 (ADAM metallopeptidase domain 19): (TS21, RNA in situ) PMID:38331475
- Trps1 (transcriptional repressor GATA binding 1): (TS22, RNA in situ) PMID:18713754
- Gdf7 (growth differentiation factor 7): (TS22, RNA in situ) PMID:19815519
- Gdf5 (growth differentiation factor 5): (TS24, RNA in situ) PMID:9603738; (TS22, RNA in situ) PMID:19815519
- Adgrg6 (adhesion G protein-coupled receptor G6): (TS21, knock-in reporter) PMID:31215653
- Bmpr1b (bone morphogenetic protein receptor, type 1B): (TS23, RNA in situ) PMID:10631182
- Gdf6 (growth differentiation factor 6): (TS22, RNA in situ) PMID:19815519

Further genes annotated to more specific terms (124):
- Ccn4 (cellular communication network factor 4)
- Col1a1 (collagen, type I, alpha 1)
- Ero1b (endoplasmic reticulum oxidoreductase 1 beta)
- Ecm1 (extracellular matrix protein 1)
- Lox (lysyl oxidase)
- Thbs2 (thrombospondin 2)
- Irx1 (Iroquois homeobox 1)
- Socs2 (suppressor of cytokine signaling 2)
- Boc (BOC cell adhesion associated, oncogene regulated)
- Foxd2 (forkhead box D2)
- Hoxd9 (homeobox D9)
- Mmp13 (matrix metallopeptidase 13)
- Ntn1 (netrin 1)
- Robo1 (roundabout guidance receptor 1)
- Stc1 (stanniocalcin 1)
- Sox11 (SRY (sex determining region Y)-box 11)
- Gsc (goosecoid homeobox)
- Chrdl1 (chordin-like 1)
- Timp3 (tissue inhibitor of metalloproteinase 3)
- 9530018H14Rik (RIKEN cDNA 9530018H14 gene)
- Scx (scleraxis scleraxis bHLH transcription factor)
- Wnt16 (WNT family member 16)
- Hoxd13 (homeobox D13)
- Snorc (secondary ossification center associated regulator of chondrocyte maturation)
- Adamts15 (ADAM metallopeptidase with thrombospondin type 1 motif 15)
- Ank (progressive ankylosis)
- Tnc (tenascin C)
- Timp2 (tissue inhibitor of metalloproteinase 2)
- Hottip (Hoxa distal transcript antisense RNA)
- Cilp (cartilage intermediate layer protein, nucleotide pyrophosphohydrolase)
- Myo10 (myosin X)
- Cilp2 (cartilage intermediate layer protein 2)
- Comp (cartilage oligomeric matrix protein)
- Ssc5d (scavenger receptor cysteine rich family, 5 domains)
- Bmp2 (bone morphogenetic protein 2)
- Igfbp5 (insulin-like growth factor binding protein 5)
- Tgfb1 (transforming growth factor, beta 1)
- Timp1 (tissue inhibitor of metalloproteinase 1)
- Ppp1r15a (protein phosphatase 1, regulatory subunit 15A)
- Zfp449 (zinc finger protein 449)
- Hoxd10 (homeobox D10)
- Cyp26b1 (cytochrome P450, family 26, subfamily b, polypeptide 1)
- Osr1 (odd-skipped related transcription factor 1)
- Igf1r (insulin-like growth factor I receptor)
- Igfbp2 (insulin-like growth factor binding protein 2)
- Smoc1 (SPARC related modular calcium binding 1)
- Hoxc11 (homeobox C11)
- Slit3 (slit guidance ligand 3)
- Rnd3 (Rho family GTPase 3)
- Sox9 (SRY (sex determining region Y)-box 9)
- Dcx (doublecortin)
- Tnmd (tenomodulin)
- Osmr (oncostatin M receptor)
- Gadd45a (growth arrest and DNA-damage-inducible 45 alpha)
- Igfbp4 (insulin-like growth factor binding protein 4)
- Rspo2 (R-spondin 2)
- Sfrp2 (secreted frizzled-related protein 2)
- Ccl3 (C-C motif chemokine ligand 3)
- Barx2 (BarH-like homeobox 2)
- Ddit3 (DNA-damage inducible transcript 3)
- Chrd (chordin)
- Osr2 (odd-skipped related 2)
- Pclaf (PCNA clamp associated factor)
- Glis1 (GLIS family zinc finger 1)
- Irx2 (Iroquois homeobox 2)
- Col10a1 (collagen, type X, alpha 1)
- Fmod (fibromodulin)
- Prg4 (proteoglycan 4 (megakaryocyte stimulating factor, articular superficial zone protein))
- Kmt2c (lysine (K)-specific methyltransferase 2C)
- Hoxc10 (homeobox C10)
- Bcl2 (B cell leukemia/lymphoma 2)
- Mmp14 (matrix metallopeptidase 14 (membrane-inserted))
- Ofd1 (OFD1, centriole and centriolar satellite protein)
- Hoxd12 (homeobox D12)
- Egr1 (early growth response 1)
- Bax (BCL2-associated X protein)
- Laptm5 (lysosomal-associated protein transmembrane 5)
- Dpt (dermatopontin)
- Matn3 (matrilin 3)
- Hoxa13 (homeobox A13)
- Rgs5 (regulator of G-protein signaling 5)
- Robo2 (roundabout guidance receptor 2)
- Selenop (selenoprotein P)
- Enpp2 (ectonucleotide pyrophosphatase/phosphodiesterase 2)
- Nherf1 (NHERF family PDZ scaffold protein 1)
- Ptn (pleiotrophin)
- Pcna (proliferating cell nuclear antigen)
- Gdf2 (growth differentiation factor 2)
- Tgfbi (transforming growth factor, beta induced)
- Mir455 (microRNA 455)
- Fjx1 (four jointed box 1)
- Edil3 (EGF-like repeats and discoidin I-like domains 3)
- Met (met proto-oncogene, receptor tyrosine kinase)
- Casp1 (caspase 1)
- Col22a1 (collagen, type XXII, alpha 1)
- Rbp4 (retinol binding protein 4, plasma)
- Hoxd11 (homeobox D11)
- Hspa5 (heat shock protein family A (Hsp70) member 5)
- Wnt11 (WNT family member 11)
- Xbp1 (X-box binding protein 1)
- Acan (aggrecan)
- Dot1l (DOT1 like histone lysine methyltransferase)
- Igfbp3 (insulin-like growth factor binding protein 3)
- Gli1 (GLI-Kruppel family member GLI1)
- Dbx2 (developing brain homeobox 2)
- Sulf2 (sulfatase 2)
- Dkk3 (dickkopf WNT signaling pathway inhibitor 3)
- Col6a1 (collagen, type VI, alpha 1)
- Ano6 (anoctamin 6)
- Tppp3 (tubulin polymerization-promoting protein family member 3)
- Kcnj15 (potassium inwardly-rectifying channel, subfamily J, member 15)
- Ccn2 (cellular communication network factor 2)
- Hoxa11 (homeobox A11)
- Cdon (cell adhesion associated, oncogene regulated)
- Rspry1 (ring finger and SPRY domain containing 1)
- Gas2 (growth arrest specific 2)
- Nfatc1 (nuclear factor of activated T cells, cytoplasmic, calcineurin dependent 1)
- Sulf1 (sulfatase 1)
- Col2a1 (collagen, type II, alpha 1)
- Htra1 (HtrA serine peptidase 1)
- Nell2 (NEL-like 2)
- Igf1 (insulin-like growth factor 1)
- Sfrp1 (secreted frizzled-related protein 1)
- Tspan15 (tetraspanin 15)
